Organism: Gallus gallus
Source: Gene Ontology annotations
Aspect: molecular function
Evidence codes: IBA biological aspect of ancestor; IEA electronic annotation

Genes annotated directly (2):
- SDSL (serine dehydratase like): enables, IEA
- SRRL (serine racemase): enables, IBA

GO term: threonine deaminase activity
Catalysis of the reaction: L-threonine = 2-oxobutanoate + NH4.
Identifier: GO:0004794
Synonyms: L-threonine ammonia-lyase (2-oxobutanoate-forming); L-threonine ammonia-lyase activity; L-threonine deaminase activity; L-threonine dehydratase activity; threonine dehydrase activity
Parent terms: is a ammonia-lyase activity
